GO term: carnosine N-methyltransferase activity
Species: Canis lupus familiaris
Database: Gene Ontology annotations
Description: Catalysis of the reaction: S-adenosyl-L-methionine + carnosine = S-adenosyl-L-homocysteine + anserine + H+.
Identifier: GO:0030735
Parent terms: is a S-adenosylmethionine-dependent methyltransferase activity
Aspect: molecular function
Evidence codes: IBA biological aspect of ancestor; IEA electronic annotation

Genes annotated directly (1):
- CARNMT1 (carnosine N-methyltransferase 1): enables, IEA; IBA
